Organism: Danio rerio
Source: Alliance of Genome Resources disease annotations
Evidence codes: IEA electronic annotation

Associated genes (1):
- sord (sorbitol dehydrogenase): implicated via orthology, IEA based on SORD (Hsa)

Disease: autosomal recessive distal hereditary motor neuronopathy 8
An autosomal recessive distal hereditary motor neuronopathy characterized by onset of distal muscle weakness mainly affecting the lower limbs and resulting in difficulty walking and that has material basis in homozygous or compound heterozygous mutation in the SORD gene on chromosome 15q21.
Identifier: DOID:0081427
Synonyms: distal hereditary motor neuropathy, autosomal recessive 8; HMNR8; sorbitol dehydrogenase deficiency; sorbitol dehydrogenase deficiency with peripheral neuropathy; SORDD
Parent terms: is a autosomal recessive distal hereditary motor neuronopathy; is a Inherited Peripheral Neuropathy
